TG(18:1(11Z)/18:2(9Z,12Z)/20:1(11Z))
Homo sapiens, Harmonizome dataset HMDB Metabolites of Enzymes

Link: http://www.hmdb.ca/metabolites/HMDB49389
Set type: metabolite
Association: protein-metabolite associations by manual literature curation
Measurement: association by literature curation

Genes (34):
- APOA1 (apolipoprotein A1)
- APOA4 (apolipoprotein A4)
- APOA5 (apolipoprotein A5)
- APOB (apolipoprotein B)
- APOC3 (apolipoprotein C3)
- APOE (apolipoprotein E)
- CD36 (CD36 molecule (CD36 blood group))
- CEL (carboxyl ester lipase)
- CES1 (carboxylesterase 1)
- CETP (cholesteryl ester transfer protein)
- CPT1A (carnitine palmitoyltransferase 1A)
- CPT1B (carnitine palmitoyltransferase 1B)
- CPT2 (carnitine palmitoyltransferase 2)
- DGAT1 (diacylglycerol O-acyltransferase 1)
- DGAT2 (diacylglycerol O-acyltransferase 2)
- LIPA (lipase A, lysosomal acid type)
- LIPC (lipase C, hepatic type)
- LIPE (lipase E, hormone sensitive type)
- LIPF (lipase F, gastric type)
- LIPG (lipase G, endothelial type)
- LPL (lipoprotein lipase)
- MGLL (monoglyceride lipase)
- MOGAT1 (monoacylglycerol O-acyltransferase 1)
- MOGAT2 (monoacylglycerol O-acyltransferase 2)
- MOGAT3 (monoacylglycerol O-acyltransferase 3)
- MTTP (microsomal triglyceride transfer protein)
- P4HB (prolyl 4-hydroxylase subunit beta)
- PLB1 (phospholipase B1)
- PNLIP (pancreatic lipase)
- PNLIPRP1 (pancreatic lipase related protein 1)
- PNLIPRP2 (pancreatic lipase related protein 2 (gene/pseudogene))
- PNPLA3 (patatin like domain 3, 1-acylglycerol-3-phosphate O-acyltransferase)
- PNPLA4 (patatin like domain 4, phospholipase and triacylglycerol lipase)
- SLC27A1 (solute carrier family 27 member 1)
